# GOBP_POSITIVE_REGULATION_OF_CGAS_STING_SIGNALING_PATHWAY

Organism: Homo sapiens
Source: MSigDB 2026.2.Hs, GO biological process

positive regulation of cGAS/STING signaling pathway

Members (17):
- BTK (Bruton tyrosine kinase)
- EGFR (epidermal growth factor receptor)
- HERC5 (HECT and RLD domain containing E3 ubiquitin protein ligase 5)
- HERC6 (HECT and RLD domain containing E3 ubiquitin protein ligase family member 6)
- KAT2A (lysine acetyltransferase 2A)
- MAP3K7 (mitogen-activated protein kinase kinase kinase 7)
- MARCHF5 (membrane associated ring-CH-type finger 5)
- MUL1 (mitochondrial E3 ubiquitin protein ligase 1)
- MYO1F (myosin IF)
- PIKFYVE (phosphoinositide kinase, FYVE-type zinc finger containing)
- RNF39 (ring finger protein 39)
- SLC19A1 (solute carrier family 19 member 1)
- SYK (spleen associated tyrosine kinase)
- TAB1 (TGF-beta activated kinase 1 (MAP3K7) binding protein 1)
- TRIM10 (tripartite motif containing 10)
- TRIM69 (tripartite motif containing 69)
- ZDHHC9 (zDHHC palmitoyltransferase 9)

Exact source: GO:0141111
